# OVOL3 (ovo like zinc finger 3)

Organism: Homo sapiens
Source: ChEA3 tissue library, skin
Content: genes co-expressed with the factor in samples of this tissue

Co-expressed genes (300):
SIGLEC22P, RECQL4, CHTF18, CDH24, TROAP, AMH, CCDC116, C1QL1, FOXM1, MCIDAS, RP11-551L14.7, NDOR1, POLD1, CTD-2318O12.1, LMNB2, BRINP3, DDX11, RTEL1-TNFRSF6B, RAP1GAP2, SLC2A4RG, ZNF653, CPSF7, CLK3P2, AC226119.4, TACC3,
TOMM40, C1QL4, PKMYT1, PRR22, KLC2, LIME1, CCDC85C, TEAD4, XRCC3, CDCA5, KIF18B, MYBL2, CAMK2N2, FBF1, NSD2, RXFP2, SBK2, CBX3P4, RP11-927P21.4, UBE2S, RTEL1, INO80E, RP11-242D8.2, SPEM1, DCAF15,
WDR62, SF3A2, FANCG, FOXG1, PCNX3, ACTN4, TONSL, CCNO, MCM5, RBM14, CCHCR1, SPATA25, E2F1, CFL1, U2AF2, ACD, TEDC2, SSRP1, RP13-685P2.7, E2F4, INPPL1, NEURL4, RHOT2, DTX3, RANGAP1,
GANAB, EDC4, KIFC1, ATXN2L, DUS3L, FKBP4, RP11-669M2.2, RPS6KA4, DHX34, TELO2, SYMPK, POLD2, ARRB2, FBXL6, SLC25A39, ARHGEF17, SLC25A10, CCDC86, IRAK1, RP11-475I24.7, ADISSP, DYNC2I2, ABHD16B, PRR7, MTA2,
ATN1, CTDNEP1, HIRA, SAMD1, HGS, PRPF19, PROZ, CIZ1, NAA40, NCAPD2, RP11-216L13.21, TRAF7, NLE1, OR2T33, RAVER1, SART1, DGKZ, PSMD3, DDX12P, ERCC2, YDJC, OR2T8, PKN3, CXXC1, POLE,
RUVBL2, XPO6, PPP1R14B, CASKIN2, MUS81, AKT2, MRPL12, RNF126, PRRC2A, ZNF205, TAF6L, PITPNM1, SF1, TSSK6, TMEM86B, SENP3, HCG4P3, LY6K, MED24, CENPO, PPP1R16A, CLASRP, SPINDOC, TRBV5-8, CLPTM1L,
GTF2H4, LLGL1, MEN1, STRN4, MCM2, CYP2D8P, TCF19, THOP1, RBM42, CEP131, LRRC45, FAAP100, GSK3A, PLCB4, LIG1, PAQR4, ARHGAP33, PTGES2, OR2L13, GRWD1, PPAN, CTC-756D1.1, AC016717.1, RP11-84C10.1, CAPN15,
PRELID1, CPT1B, GTPBP6, TSEN54, CNOT3, RNF167, NUBP2, HSD17B1P1, ZMYND19, MAZ, USP21, RP11-690I21.1, ARSI, PLK1, MS4A6E, CDRT15L2, RP11-551L14.8, TRIM28, DDX54, GPR137, WDR18, HSF1, RELL2, PTBP1, HUS1B,
GPS1, KAT2A, VARS1, SNRNP200, RELT, WDR90, MAMDC4, PARD6A, SRM, KATNB1, PNKP, TBL3, CAD, RASD2, TMEM201, STIP1, BAX, RP1-300I2.2, PIN1, CADM4, EPN1, EFHD2, RALY, SGTA, BOP1,
DHX37, H2AX, MRM1, APH1A, RP1-142F18.2, CTB-60B18.6, NOL6, ZNF512B, PFN1, KHSRP, GNG13, EIF4G1, SF3B3, DHRS13, TRABD, CLUH, CTU2, ADM5, MIGA2, MED25, ZNF787, SNRPA, RP11-56M3.1, PES1, SRRT,
KLHL17, CDC45, TRMT1, RPS6KB2, HSFX1, ATG4D, RP4-583P15.15, USP5, NACC1, NETO2, FAM8A2P, RPS28P7, NOP2, TCOF1, GFER, CLMB, PHF19, RCE1, MRPL4, EIF5A, IQGAP3, EWSR1, ADRM1, PIGQ, ZDHHC18,
CNTROB, INCENP, NOC4L, ZC3H18, EPHA5, B4GALT2, DDX39A, ACIN1, CDK16, GRK6, RCC1, SHKBP1, TRMT61A, TEPSIN, RYR1, IZUMO4, PLEKHG4, HGFAC, CDC20, TOP3B, ARHGDIA, TMUB1, BCL2L12, SUV39H1, SYVN1
